# L-isoleucine transmembrane transporter activity

Organism: Candida parapsilosis CDC317
Source: Gene Ontology annotations
Aspect: molecular function
Evidence codes: IEA electronic annotation

Enables the transfer of L-isoleucine from one side of a membrane to the other. L-isoleucine is (2R*,3R*)-2-amino-3-methylpentanoic acid.

Genes annotated directly (1):
- CPAR2_403640 (uncharacterized protein): enables, IEA

Identifier: GO:0015188
Parent terms: is a neutral L-amino acid transmembrane transporter activity; is a L-amino acid transmembrane transporter activity; is a branched-chain amino acid transmembrane transporter activity
